GO term: NAD+ binding
Species: Candida albicans SC5314
Database: Gene Ontology annotations
Description: Binding to the oxidized form, NAD, of nicotinamide adenine dinucleotide, a coenzyme involved in many redox and biosynthetic reactions.
Identifier: GO:0070403
Synonyms: NAD (oxidized) binding; oxidized NAD binding; oxidized nicotinamide adenine dinucleotide binding
Parent terms: is a anion binding; is a NAD binding
Aspect: molecular function
Evidence codes: IBA biological aspect of ancestor; IEA electronic annotation

Genes annotated directly (1):
- TYR1 (prephenate dehydrogenase (NADP(+))): enables, IBA

Genes annotated directly: enables, IEA (5):
- HST1 (histone deacetylase)
- CAALFM_C102740CA (uncharacterized protein)
- HST3 (NAD-dependent histone deacetylase)
- HST2 (histone deacetylase)
- SIR2 (Sir2p)
